# achondrogenesis type IB

Organism: Rattus norvegicus
Source: Rat Genome Database disease ontology annotations
Evidence codes: ISO sequence orthology

An achondrogenesis that has material basis in mutation in the SLC26A2 gene which results in umbilical or inguinal hernia and a prominent rounded abdomen.

Genes annotated directly (1):
- Slc26a2 (solute carrier family 26 member 2): ISO from CTD; ISO from OMIM; ISO from ClinVar PMID:10465113; 1 more

Identifier: DOID:0080055
Synonyms: ACG1B; achondrogenesis, Fraccaro type; achondrogenesis type 1B; Fraccaro achondrogenesis
Parent terms: is a autosomal recessive disease; is a achondrogenesis; is a achondroplasia
